Organism: Homo sapiens
Source: miEAA, GO Annotations indirect mature

microRNAs (54):
- hsa-miR-1236-3p
- hsa-miR-130b-5p
- hsa-miR-1470
- hsa-miR-181b-2-3p
- hsa-miR-181b-3p
- hsa-miR-200a-5p
- hsa-miR-200b-5p
- hsa-miR-205-5p
- hsa-miR-2276-5p
- hsa-miR-3124-3p
- hsa-miR-3151-3p
- hsa-miR-3156-5p
- hsa-miR-4268
- hsa-miR-4287
- hsa-miR-4305
- hsa-miR-4420
- hsa-miR-4446-5p
- hsa-miR-4448
- hsa-miR-4469
- hsa-miR-4659a-3p
- hsa-miR-4659b-3p
- hsa-miR-4662a-3p
- hsa-miR-4667-3p
- hsa-miR-4685-3p
- hsa-miR-4755-5p
- hsa-miR-4768-5p
- hsa-miR-4777-3p
- hsa-miR-4778-3p
- hsa-miR-5006-3p
- hsa-miR-505-3p
- hsa-miR-5696
- hsa-miR-570-3p
- hsa-miR-579-3p
- hsa-miR-627-3p
- hsa-miR-640
- hsa-miR-642a-5p
- hsa-miR-6515-3p
- hsa-miR-653-3p
- hsa-miR-664b-3p
- hsa-miR-6741-3p
- hsa-miR-6772-3p
- hsa-miR-6809-3p
- hsa-miR-6817-3p
- hsa-miR-6833-3p
- hsa-miR-6845-3p
- hsa-miR-6867-3p
- hsa-miR-6873-3p
- hsa-miR-6875-3p
- hsa-miR-6883-3p
- hsa-miR-6890-3p
- hsa-miR-6892-3p
- hsa-miR-7110-3p
- hsa-miR-7113-3p
- hsa-miR-8485

microRNA set: organic acid:sodium symporter activity (GO:0005343)
